GO term: type B pancreatic cell development
Species: Mus musculus
Database: Gene Ontology annotations
Description: The process whose specific outcome is the progression of a type B pancreatic cell over time, from its formation to the mature structure. A type B pancreatic cell is a cell located towards center of the islets of Langerhans that secretes insulin.
Identifier: GO:0003323
Synonyms: pancreatic B cell development; pancreatic beta cell development
Parent terms: is a epithelial cell development; part of type B pancreatic cell differentiation
Child terms with annotated genes: type B pancreatic cell maturation (1)
Aspect: biological process
Evidence codes: IDA direct assay; IEA electronic annotation; IMP mutant phenotype; ISO sequence orthology; ISS sequence or structural similarity

Genes annotated directly (17):
- Bmp4 (bone morphogenetic protein 4): involved in, ISS; IEA; ISO
- Bmp5 (bone morphogenetic protein 5): involved in, IEA; ISO
- Bmp6 (bone morphogenetic protein 6): involved in, IEA; ISO
- Cdh2 (cadherin 2): involved in, IMP PMID:26750727
- Cdk6 (cyclin dependent kinase 6): involved in, IEA; ISO
- Dll1 (delta like canonical Notch ligand 1): involved in, IMP PMID:22529374
- Insm1 (insulinoma-associated 1): acts upstream of or within, IMP PMID:16951258
- Mir214 (microRNA 214): acts upstream of or within, IDA PMID:17804764
- Mir375 (microRNA 375): acts upstream of or within, IDA PMID:17804764
- Mir503 (microRNA 503): acts upstream of or within, IDA PMID:17804764
- Mir541 (microRNA 541): acts upstream of or within, IDA PMID:17804764 | involved in, IEA
- Nkx2-2 (NK2 homeobox 2): acts upstream of or within, IMP (occurs in pancreas head islets of Langerhans; results in development of type B pancreatic cell) PMID:17202186; IDA (occurs in pancreas head islets of Langerhans; results in development of type B pancreatic cell) PMID:17456846
- Nkx6-1 (NK6 homeobox 1): involved in, IEA
- Pdpk1 (3-phosphoinositide dependent protein kinase 1): involved in, IMP PMID:19635472
- Sidt2 (SID1 transmembrane family, member 2): acts upstream of or within, IMP PMID:23776622
- Smo (smoothened, frizzled class receptor): acts upstream of or within, IMP (occurs in pancreas) PMID:20185815
- Wnt5a (WNT family member 5A): acts upstream of or within, IMP (occurs in pancreas; results in development of type B pancreatic cell) PMID:16246260

Further genes annotated to more specific terms (1):
Rfx3
